Organism: Danio rerio
Source: FishEnrichr library GO Cellular Component 2018
Set type: genes annotated to a Gene Ontology cellular component

Genes (10):
bloc1s1, bloc1s3, bloc1s4, bloc1s6, dtnbp1a, kxd1, pi4k2a, snap25a, snap25b, snap47

Gene list: BLOC-1 complex (GO:0031083)
